peptide amidation
Homo sapiens, Harmonizome dataset GO Biological Process Annotations 2025

The posttranslational conversion of C-terminal glycine-extended peptides to C-terminal alpha-amidated peptides. Occurs to over half of all peptide hormones to give bioactive peptides. This is a two step process catalyzed by a peptidyl-glycine alpha-hydroxylating monooxygenase and a peptidyl-alpha-hydroxyglycine alpha-amidating lyase. In some organisms, this process is catalyzed by two separate enzymes, whereas in higher organisms, one polypeptide catalyzes both reactions. (Gene Ontology, GO_0001519)

Link: http://amigo.geneontology.org/amigo/term/GO:0001519
Set type: biological process
Association: gene-biological process associations from curated gene annotations
Measurement: association by literature curation

Genes (2):
- MYCBP2 (MYC binding protein 2)
- PGLYRP2 (peptidoglycan recognition protein 2)
